GO term: homeostatic process
Species: Aspergillus nidulans FGSC A4
Database: Gene Ontology annotations
Description: Any biological process involved in the maintenance of an internal steady state. Homeostasis allows cells and organisms to maintain stable internal conditions despite varying external conditions.
Identifier: GO:0042592
Synonyms: homeostasis
Parent terms: is a biological_process
Child terms with annotated genes: cellular homeostasis (165); multicellular organismal-level homeostasis (2); chemical homeostasis (160)
Aspect: biological process
Evidence codes: IEA electronic annotation

Genes annotated directly (1):
- ANIA_07729 (ATP-binding cassette glutathione S-conjugate transporter YCF1): involved in, IEA

Further genes annotated to more specific terms (184):
ace1, ANIA_00075, ANIA_00110, ANIA_00218, ANIA_00248, ANIA_00318, ANIA_00471, ANIA_00773, ANIA_00789, ANIA_00809, ANIA_00813, ANIA_01076, ANIA_01181, ANIA_01211, ANIA_01230, ANIA_01628, ANIA_01639, ANIA_01795, ANIA_01876, ANIA_01920, ANIA_01924, ANIA_01933, ANIA_01973, ANIA_01986, ANIA_02056,
ANIA_02180, ANIA_02288, ANIA_02508, ANIA_02638, ANIA_02701, ANIA_02720, ANIA_02827, ANIA_02943, ANIA_02944, ANIA_03117, ANIA_03122, ANIA_03168, ANIA_03208, ANIA_03223, ANIA_03231, ANIA_03681, ANIA_03686, ANIA_03687, ANIA_03837, ANIA_03973, ANIA_04046, ANIA_04062, ANIA_04131, ANIA_04224, ANIA_04235,
ANIA_04255, ANIA_04266, ANIA_04301, ANIA_04386, ANIA_04478, ANIA_04655, ANIA_04733, ANIA_04766, ANIA_04814, ANIA_04842, ANIA_04859, ANIA_04904, ANIA_04906, ANIA_04932, ANIA_04941, ANIA_04990, ANIA_04992, ANIA_05035, ANIA_05049, ANIA_05083, ANIA_05088, ANIA_05132, ANIA_05134, ANIA_05151, ANIA_05187,
ANIA_05347, ANIA_05529, ANIA_05549, ANIA_05583, ANIA_05606, ANIA_05633, ANIA_05636, ANIA_05656, ANIA_05720, ANIA_05743, ANIA_05797, ANIA_05821, ANIA_05856, ANIA_05970, ANIA_06053, ANIA_06107, ANIA_06232, ANIA_06251, ANIA_06297, ANIA_06329, ANIA_06400, ANIA_06531, ANIA_06642, ANIA_06915, ANIA_06940,
ANIA_06963, ANIA_06986, ANIA_07011, ANIA_07173, ANIA_07233, ANIA_07250, ANIA_07451, ANIA_07463, ANIA_07510, ANIA_07518, ANIA_07567, ANIA_07571, ANIA_07603, ANIA_07662, ANIA_07673, ANIA_07766, ANIA_07981, ANIA_08029, ANIA_08080, ANIA_08197, ANIA_08218, ANIA_08271, ANIA_08499, ANIA_08571, ANIA_08710,
ANIA_08791, ANIA_08830, ANIA_08864, ANIA_09023, ANIA_09405, ANIA_10136, ANIA_10155, ANIA_10166, ANIA_10223, ANIA_10250, ANIA_10367, ANIA_10630, ANIA_10804, ANIA_10876, ANIA_10891, ANIA_10893, ANIA_10982, ANIA_11038, ANIA_11072, ANIA_11138, atm1, bimG, capA, catA, cnaB,
ctpA, flbD, gem1, gldB, gliT, glnA, glr1, hapX, hulA, hxkA, lreA, mac1, mirA, mirB, mirC, pdiA, phoB, pkaA, pmcA, pmcB, pmcC, pmr1, prxA, SCS3, sidA,
sidC, sit1, skpA, sod2, sodA, sreA, trr1, TRX1, yvc1
